# regulation of acyl-coa biosynthetic process

Organism: Homo sapiens
Source: Harmonizome dataset GO Biological Process Annotations
Set type: biological process
Association: gene-biological process associations from curated gene annotations
Measurement: association by literature curation

Any process that modulates the frequency, rate or extent of the chemical reactions and pathways resulting in the formation of acyl-CoA. (Gene Ontology, GO_0050812)

Genes (13):
- DLAT (dihydrolipoamide S-acetyltransferase)
- DLD (dihydrolipoamide dehydrogenase)
- PDHA1 (pyruvate dehydrogenase E1 subunit alpha 1)
- PDHB (pyruvate dehydrogenase E1 subunit beta)
- PDHX (pyruvate dehydrogenase complex component X)
- PDK1 (pyruvate dehydrogenase kinase 1)
- PDK2 (pyruvate dehydrogenase kinase 2)
- PDK3 (pyruvate dehydrogenase kinase 3)
- PDK4 (pyruvate dehydrogenase kinase 4)
- PDP1 (pyruvate dehydrogenase phosphatase catalytic subunit 1)
- PDP2 (pyruvate dehydrogenase phosphatase catalytic subunit 2)
- PDPR (pyruvate dehydrogenase phosphatase regulatory subunit)
- SNCA (synuclein alpha)

Link: http://amigo.geneontology.org/amigo/term/GO:0050812
